# Marbach-Rustad progeroid syndrome

Organism: Homo sapiens
Source: Rat Genome Database disease ontology annotations
Evidence codes: IAGP association of genotype and phenotype

This disease is characterized by progeroid appearance with little subcutaneous fat and triangular facies, growth retardation with short stature, hypoplastic mandible crowded with unerupted supernumerary teeth, and cerebellar intention tremor.

Genes annotated directly (1):
- LEMD2 (LEM domain nuclear envelope protein 2): IAGP from OMIM; IAGP from ClinVar PMID:25741868; IAGP from ClinVar PMID:28492532

Identifier: DOID:9009262
Synonyms: MARUPS
Parent terms: is a progeroid syndrome; is a Facies; is a Growth Disorders
